GO term: lateral attachment of mitotic spindle microtubules to kinetochore
Species: Bos taurus
Database: Gene Ontology annotations
Description: The cellular process in which sister chromatids become laterally attached to spindle microtubules as part of mitotic metaphase plate congression. Attachment precedes migration along microtubules towards the spindle equator (metaphase plate).
Identifier: GO:0099607
Parent terms: is a attachment of mitotic spindle microtubules to kinetochore
Aspect: biological process
Evidence codes: IEA electronic annotation

Genes annotated directly (1):
- CENPE (centromere protein E): involved in, IEA
